epithelial cell line
Homo sapiens, Harmonizome dataset TISSUES Text-mining Tissue Protein Expression Evidence Scores

Set type: tissue
Association: protein-tissue associations from automated text-mining of biomedical literature
Measurement: association by text-mining

Genes (1646):
ESR1, TP53, AKT1, CASP3, EGFR, ERBB2, BAX, ICAM1, ABCB1, CCND1, ANXA5, SELE, TNF, VCAM1, CDH1, CDKN1A, NOS3, JUN, PARP1, VEGFA, MMP2, MMP9, CASP9, CASP8, BIRC5,
FN1, BCL2L1, CXCL8, SRC, PTGS2, TNFSF10, CDK2, IL1B, CCNB1, HRAS, NFKBIA, TOP1, PGR, MTOR, KDR, CD44, HDAC9, TGFB1, FGF2, ABCG2, PLAU, STAT3, CDK4, PCSK9, CDK1,
ESR2, HSP90AA1, H2AX, HIF1A, RAC1, RAC3, IGF1, ERBB3, IGF1R, PLG, ATR, KRAS, TJP1, F3, FLT1, OCLN, BCL2, TYMS, XIAP, CALCOCO2, CYP1A1, CASP7, MAPK8, PTEN, NRAS,
MUC1, VWF, SOD2, CDH5, ATP2C1, CCL2, MAPK3, AHR, ALB, ABCC3, HSPA4, CHEK1, TF, FOS, IL6, CAV1, CDC25C, CAT, PCNA, SEBOX, AKR1B1, CFTR, KNG1, CDC42, DECR1,
SERPINE1, PPARG, ATM, IGHV3-30, MUC5B, MDM2, H3-3B, H3-3A, PRKDC, H3-7, MET, GSTA1, CDKN2A, BECN1, INS, TERT, SP1, PLAT, CTSD, EIF2AK3, HBA1, PLK1, HNRNPC, HDAC1, STAT1,
HBA2, SI, BRCA1, GSTA2, GSTA4, EDN1, DIABLO, PXN, GSTA3, TFRC, ZHX2, FASLG, ABCC1, IL1A, MAPK14, CYP1B1, HNRNPDL, CDK6, GLB1, MMP7, SELP, GJA1, CDKN1B, AIFM1, CA9,
HNF4A, COL18A1, HMOX1, DNMT1, ALPG, ALPL, RPS6KB1, MUC2, DNAH8, ALPP, CD24, CXCL12, NR3C1, ZEB1, VDR, BCL2L11, THBD, AR, TXN, SMAD4, RB1, IFNA1, NUCLEOLIN, MYC, SRSF1,
DNTT, MMP1, FGF1, RNASEH2A, TSPO, RELA, TIMP2, CDH2, NR1I2, CLDN7, AURKB, F2, DNMT3B, CLDN1, TIMP1, PTPA, MMP14, TNFRSF1A, NQO1, CDC25A, PROM1, GPX1, GAPDH, GSTP1, ANXA2,
BIRC2, CD55, FADD, SMAD2, CREB1, CADM1, PTPN11, EGR1, MIR21, BUB1B, MBTPS1, CALM1, OLR1, CALM3, CALM2, ETS1, RAD51, TFF1, SIRT1, AREG, GADD45A, JAK2, ERBB4, CSN1S1, PRDX5,
ODC1, STK11, ACTB, GPX4, ACTG1, IGFBP3, EPCAM, MCRIP2, DDIT3, ITGA4, MAP4, BIRC3, ELANE, GRB2, ABCC2, THBS1, TNFRSF10B, FTH1, PPIG, CSF2, GPX5, CXCR4, TLR4, XPO1, CSK,
KRT8, PTPN12, LGALS4, TYMP, H4C13, H4C16, ESAM, CTNNB1, CD4, H4C3, H4C2, H4C1, H4C6, H4C5, H4C4, H4C12, H4C11, H4C9, H4C8, H4C15, CDX2, H4C14, CRYZ, CLDN4, MRPS7,
HSF1, VCL, GPER1, FURIN, EIF4EBP1, VEGFC, CTNND1, SMAD3, HBEGF, ELAVL1, IKBKB, LOX, DHFR, ITGA2, ERCC1, PTPRD, FTL, IRS1, CEACAM1, EZR, KRT18, ANGPT1, IRF1, CDC25B, PAK1,
ATG5, DPP4, CYP3A4, HGF, REL, PPARA, CTTN, GRP, NOX4, EEA1, CASP2, NFE2L2, CARD17P, F2R, CEACAM6, ITGAM, SKP2, YY1, NOTCH1, HMGB1, ITGAL, FASN, RHOB, APAF1, ANGPT2,
CA7, MVP, TGFB2, PTPN3, NPM1, F2RL1, IL2, TUBA1A, EIF3A, CD46, RASSF1, CTSB, NME2, SLC15A1, EIF4E, NME1-NME2, SRSF2, PLCG1, PTHLH, SLC2A1, PTGS1, GSK3B, TLR2, INSR, S100A4,
CCND3, MAP1LC3B, EIF2S1, NFIC, NRP1, FGFR1, PLA2G1B, GTF3C1, BDP1, HNF1A, MMP10, TAT, AKT2, SPHK1, FOXM1, PRDX1, LAMP1, BSG, HDAC3, PRKN, ID1, HDAC6, JUP, LGALS7, TFPI,
CD34, XRCC6, SDC2, IFNB1, RARS1, TXNRD1, ATF3, MUC4, NOX1, HSPA8, CASP6, NFIX, KAT5, SCARB1, PROCR, CXCL10, EIF4G1, MYLK, CCL20, RNASE1, HSP90B1, WEE1, DEFB4A, LPA, BRCA2,
APOB, PDGFB, ARF6, ITGB1, RARB, PSMC6, MAP2, MAP2K1, PGF, TOP3A, JAK1, ANG, IGF2, FHIT, XBP1, MLH1, HNRNPA1, HSPD1, CDK9, MX1, GTF2B, ANXA1, ILK, GREB1, NTS,
IL4, PI3, PIK3CA, CLDN5, RALA, CDC20, EIF4B, AXIN1, SELL, TNS1, PTBP1, ETV4, PABPC1, PDCD4, COIL, MAPT, CCN2, CCN5, ACE, NFIB, NPC1L1, PKN1, NFIA, ALPI, RNASEL,
EPHA2, GDF15, TOB1, RPS6, LGALS3, CCN1, IGFBP2, LTF, SRF, MSH2, ADAM17, HMGCR, ST8SIA2, CALR, CENPE, HLA-A, TGFBR2, LDLR, ARSH, UGT1A1, SLC29A1, TFF3, SST, HLA-B, PTGES,
XPA, SLC35A2, TLR5, FGFR2, CBL, PCSK7, DNM1, PIGR, CREBBP, CD59, PML, MAPK9, BUB1, NDRG1, DDB2, MMP3, HPSE, P4HB, GSN, UGCG, MIR221, NUMA1, GJB2, PHB2, SERPINB1,
CHKA, DUS2, ENO1, TLR3, GSTM2, ENDOG, YBX1, DNASE1, GUCY2C, GAST, SFN, UGT1A6, ICAM2, TYRO3, RHAG, ATIC, ATF4, ALOX5, RPSA, FOXA1, CDK7, CCNE1, SPP1, VIP, HDAC2,
CXCL5, BIRC7, ATF6, GLI1, TGM2, NPR1, CD40, MSN, ANPEP, CASP4, SYNE1, TWIST1, RRM1, SNAI1, AK6, MAPK1, DDX19B, CXCR2, STX2, SLC46A1, TFAP2A, H2AC20, CFLAR, ABCC4, H2AC18,
H2AC19, CXCL1, LEP, TAP1, APOE, HBE1, PLA2G4A, CEACAM5, ITGB4, CSNK2A1, E2F1, CENPC, TBX1, PTPN13, MGAM, FBLL1, APOA1, HEATR6, MCM7, IRF3, BRMS1, SDC1, KEAP1, STX1A, BRMS1L,
BNIP3, RET, DNM2, SLC11A2, FOLR1, VASP, ERN1, CCKBR, IQGAP1, MCM3, NOS2, PRKD1, KRT19, MGAT5, SDC4, JUND, ABCA1, KLF4, OGG1, HMGA2, FOSL1, P2RY2, CRK, MIR17, PLEK,
TNFRSF10A, LGALS1, ECE1, CD82, NBPF10, BBC3, DCK, PTPN1, TRAF3, PCDH8, ERVW-1, CLDN3, F8, C19orf48P, PLD2, USF1, ATG7, RAC2, TBP, BIK, NR1H4, CUL1, RARA, LIG1, H2BC7,
H2BC4, GSR, TGFBR1, DICER1, UGT1A9, GJA4, CANX, RDX, H2AC17, RUNX3, H2AZ2, RIGI, CTRL, SLC16A1, TRADD, H2AC11, ITGAV, HMGA1, NOTCH4, PTK2, H2BC9, NUP153, H2BC5, KLF2, TGOLN2,
NDUFC2, HNRNPA2B1, EFNA1, HSD17B1, H2AC8, H2AC4, GOLGA4, LMNA, H2BC1, MACROH2A1, PTGER4, SQSTM1, WWOX, CTSS, ZEB2, H2AC14, H2AC7, CASP10, AGO2, H2AC12, UGT1A10, APC, MAP3K5, H2AJ, SAT1,
NFKBIB, MACROH2A2, PELP1, LCT, H2AB1, CD36, H2AB2, H2BC26, H2BC18, SNRNP70, HSD17B1P1, PDZD4, RFC2, HNRNPK, DDAH2, RNGTT, HK2, BMI1, GJC1, RPS6KA1, ESRRA, MTDH, PKM, TOP2B, RCC1,
DIRAS3, PPP2CA, NHERF1, SMUG1, ADCY2, XPC, SOCS3, SMARCA4, MCAM, AGER, IL32, UPF1, SOX2, PHB1, CENPF, SNX1, MRE11, STAT6, DDB1, BAG1, CCR5, CYP1A2, CCL5, HPGDS, FOXO1,
CDC6, KAT2B, MAEA, FGF7, NCOA1, DACH1, CD40LG, USF2, UGT1A8, TCF3, NANOG, MGMT, SLCO2B1, STAT5B, ERCC5, NTSR1, F10, CCNE2, ADM, IGFBP5, MCM4, IGFBP7, AXL, SLC25A16, KIF11,
SCARB2, TSG101, SLC36A1, PRMT1, CDX1, CXADR, PVR, ANK1, MTA1, PPARD, WNT2, B3GAT2, LIG4, CD86, PFN1, POLI, MYD88, CXCR1, DNMT3A, MMP13, M6PR, FBXO17, TFF2, SULT1A1, CBS,
CCNA2, PPIA, OR2AG1, RPA1, LPAR2, SLC5A5, ITGB2, ATF2, ALOX12, WNT3A, ITGA5, F11R, PPP1CA, COPS5, TOP2A, ITGB3, OGT, STS, SSTR2, UGT1A5, DSP, SULF1, EZH2, MAP2K4, CTCF,
METAP2, CIITA, CALCA, XAF1, HNF1B, HSPB1, STC1, RACK1, TFAM, SARS1, MAPKAPK2, EPS15, MIR222, WNT5A, SKP1, GRPR, MMP11, EEF1A1, UGT1A3, BCKDHB, LEF1, TXNL1, UGT1A4, RECK, ZBTB10,
FUT3, UNG, ENOX2, IGF2R, ALDH3A1, SMAD7, FSCN1, PBK, GRB7, NF1, EEF2, NCOR1, CTSL, BMP2, CD79A, PRIM1, SNAI2, MKI67, MYO5B, SREBF2, TJP2, ARF1, TNC, MIR145, CIP2A,
CARM1, KPNA2, AKR1C1, CAST, RPA2, PTAFR, CD63, B4GALT6, G6PD, ATP5PF, RAN, EML4, RXRA, UBE2H, RPP38, SULT1E1, MCM2, PPP1R10, ARF3, PRF1, MMUT, CD80, PARG, MIR10B, STAT2,
MAP2K3, ZW10, RBMS1, MYCL, C1QBP, PPP1R12A, UBTF, CAMKK2, AHRR, ST6GAL1, TPM1, UGT1A7, RAD9A, CLSPN, TK1, RNASEH1, DAP, ROCK1, F7, IFNA2, MIF, MIR203A, CA4, PTK6, KLK3,
RBM5, NT5E, ARHGEF1, CD9, RGMA, ESM1, ANXA4, PRMT5, ENG, C5AR1, DKK1, RAB1B, RELB, SLCO1B1, EIF2AK2, TIE1, GKN2, BCAR3, SLCO1B3, TNFRSF1B, GADD45B, DNAJB1, ST14, ALK, EIF5A,
POR, E2F4, CCND2, GPX2, MYLK3, TCN2, EMD, TXNIP, HPGD, GZMB, TAF2, FYN, CCL13, PTGIR, SMPD3, KCNN4, HDGF, MIR146A, RIPK1, MIR210, SERPINC1, RAD50, AKR1C2, PTTG1, RRM2,
PLEKHB1, PPM1D, LAP3, BCAR1, CDA, ALDH1A1, RNPS1, LYVE1, ITGA3, PCBP2, LIMK1, CYBA, NONO, RAB5A, DUT, MTTP, SLC29A2, AKAP12, XRCC1, SDHAF2, IL24, BUB3, IDO1, SLC25A26, HSD17B2,
PDGFRB, ANGPTL4, AURKA, SAR1A, S100P, BBOX1, STMN1, ITGA6, OSM, CA2, HNRNPM, MFGE8, FUT6, SLC2A2, RAB11FIP1, PGK1, UBE3A, RTN4R, PGRMC1, CAMP, SPHK2, RAP2B, LIG3, ING1, TAGLN,
POLDIP3, TIMP3, FPGS, SLC10A2, DAXX, PCCA, CEACAM3, LY96, MPO, CD58, NR1I3, NHERF2, ACP3, CCNA1, KLF10, PRL, SRPK1, NOD1, MYCBP, PTS, VCP, BNIP3L, GNRH1, DCTN1, POLD4,
UPRT, CCNT1, PRDX2, ROCK1P1, PLEKHG6, RAB25, DPYD, CLCA1, ARNT, CCR4, MUC16, HSD17B6, GATA6, HRH1, GKN1, DAB2, CD151, SELENOS, PEX6, MT1X, RPTOR, HAS1, CHRNA4, COL4A2, TAF8,
SULF2, ARHGAP35, SLC1A5, LCK, SET, DLC1, RASA1, PFKFB3, ETS2, CSE1L, SGK1, MIR214, CDK8, PLA2G2A, CCNG2, MT2A, TIAM1, EREG, ADAM10, WNT1, NEDD9, DROSHA, KLF5, PUF60, ITGB6,
CBX5, PKD1P6, AGTR1, CDCP1, NDRG2, HEXIM1, IL10, GCH1, IGFBP6, CFL1, AFP, JAG1, TPT1, MAP3K20, MICA, NOTCH3, BAK1, HDAC8, ST3GAL1, BTG2, APOC3, LGALS3BP, PCSK6, ABCC5, SMPD2,
MTAP, UBE2S, CDC7, SELPLG, SMARCA2, LTBR, PLK2, ACO1, B2M, FANCD2, PPP1CB, MARVELD2, HNRNPD, CENPB, ADAMTS1, PPP1R15A, TNFRSF6B, FKBP4, MUC3A, PKD1, UPP1, DUOX1, CRYGC, MUC6, TGM1,
AKT3, PRDX6, KHDRBS1, SLC22A1, JAK3, BTC, ADA, PPP2CB, CIB1, RTCA, ACO2, CSNK2B, LYZ, SFRP1, DYRK1B, MFN2, LMNB1, ITGA2B, EDNRB, NKX2-1, ZNF143, ENPP2, RAD17, SMPD1, IL13,
PTGIS, EPHB4, CRYAA, PDCL2, FOLR2, HFE, PTPRJ, STK3, HDAC4, L1CAM, CXCL16, LDHA, XRCC4, SERPIND1, MIR31, MSLN, CD74, CETN2, YWHAE, TICAM2, NDC80, PEBP1, PF4, FUT4, HEPH,
UBE2K, GLRX, INCENP, CLU, HPRT1, RGS19, DUSP6, TPI1, CILK1, EDNRA, LAMTOR5, TMSB4X, RFC3, HPD, HMGB2, PPP1R1C, SLC6A6, ICAM3, NEK2, SPINT1, PCLAF, SLPI, NTHL1, GART, PROS1,
SCX, WWP1, TRAF1, MECOM, ACE2, LYN, DDAH1, ISG20, NGF, BAG3, DNAJA1, HAS3, CRYAB, VAV2, TRPM7, PIGF, PEBP4, TFB2M, TNFAIP3, HELB, FLOT1, LMAN1, TENT4A, SUMO2, DUSP1,
CDT1, SLC26A3, THEMIS2, ITGB8, CCNH, CRP, MIR22, PRTN3, SHH, CDSN, EEF1A2, MAPK11, MYB, SUMO3, KDM1A, RBP2, POLRMT, ST3GAL3, RBBP4, MIR26B, ARHGDIA, TMX2, NAMPT, NCAM1, CYP27B1,
ERCC4, ADRB2, CDH11, ST3GAL4, ADAM15, SCNN1A, PRLR, CTSG, MAGOH, EPOR, NOX5, CCL3, NECTIN1, DKK3, PPP5C, NFKB2, RPS6KA5, HAS2, MTERF1, TFPI2, NUP107, RPP30, KLRK1, HNMT, NFE2,
GNRHR, TRPV6, RAB34, LAMP2, PCBP1, TLR9, AGR2, GRN, STX3, TYK2, TKTL1, CXCL2, MYBL2, HLA-DMA, KHSRP, GABPB1, TP53AIP1, ACTN4, HSF2, CXCL3, CTSA, MIR183, CASR, NR2F2, HIC1,
SCGB1A1, TNFRSF11B, FECH, BCL2L12, RFC5, SESN2, MACROD1, GLO1, MARCKS, PEPD, ARHGAP1, COX5A, MAP3K11, S100A8, NPPA, RECQL, MAGOHB, AP1M2, WIF1, EEF1A1P6, ACTA1, CCR3, TWNK, STK26, MAP7,
SLC39A4, KLK10, CAV2, PTCH1, NCBP2, HAMP, RAP1A, TYR, F12, LEPR, CYP24A1, ERCC2, FGF4, MDK, HLA-C, GLI2, HSPA5, MCL1, HNRNPL, PKLR, NOXA1, TRIM25, TRAF6, TGFB3, NOD2,
CXCR3, SFTPC, XRCC5, NCOA3, SNCG, HTRA2, NCOA2, SLC31A1, AKR1C3, UHRF1, IGFBP4, MME, BANF1, PLK3, LAMB2, MIRLET7C, GUSB, S100G, MX2, RAD23B, CCNB2, HK1, ROBO1, TOPBP1, HCFC1,
MTF1, PPP6C, SLC16A4, UCP2, SERPINB5, SLBP, PDGFC, CFAP20, LALBA, CCNC, TOMM7, ASGR1, EBAG9, PSEN2, AP2M1, ENPP7, GJA5, TPX2, ADIPOR1, STARD13, ERP29, NFAT5, SNORA29, BAD, CDKN1C,
FBXW7, ACKR5, XRCC3, CAMK2G, SYK, SLC28A1, SPARC, CX3CL1, ITGB7, RFC4, DDR1, GJA8, ZNF79, RAD51C, RBL2, CNR1, PTH, SOX18, CDK5, RAB21, SLC5A6, GIPC1, TNFRSF21, ATG12, MSH6,
ITPR3, IRS2, GLCE, FEN1, CLCA2, LETM1, PDE4A, ASS1, HGS, RAB31, ASGR2, RNH1, PPP1CC, MST1, BMP4, SLC16A3, PTMS, PSPC1, SHMT1, B4GALT1, STIM1, ZC3HC1, TERF1, TPM2, FANCF,
SREBF1, MT1G, UCK2, S1PR1, AZU1, SSB, AXIN2, TOX, AMFR, SATB1, MDC1, RAB11A, GSS, CALU, FPR2, STAT5A, HBB, CPB1, ARHGAP18, PRMT2, RAE1, WT1, PPP4C, CYP2B6, TFB1M,
CDC37, IGFBP1, LGR5, ARHGEF12, SULT1A4, SERPINA4, CXCL9, HSP90AB1, RPLP0, MECP2, ABCF2, OGFR, RAPGEF3, FOLH1, CHMP4A, ABCE1, ZNF217, P2RY6, SIRT2, PLA2G10, UBE2D2, GJB1, GGT1, KIF5B, ITGA9,
PPP3CC, NUP98, LATS1, MGST1, RAB8A, THRA, LCN2, SRSF3, ADARB1, HSPA9, MMP12, IRF2, BST2, WRN, U2AF2, DUOX2, HOXB7, POP4, PRPF19, PTPRB, C3, COMT, LTA, IL15, C1R,
GMNN, ALCAM, RIN1, SLC40A1, SP100, NBPF8, ORAI1, RAB6A, RAPGEF1, TNFRSF12A, CCNDBP1, DNAJC6, GCLC, PLEC, NFYA, STN1, HSPA1A, PDZK1, SERPINB2, GPR162, NR0B2, PRDX3, ABCB4, AKR1B10, PPEF1,
CAPRIN1, NRG1, SERPINA1, PTN, NFKB1, NMBR, CDKN2B, TRIB3, SEZ6L, CPSF1, TRIM24, CHPF, CYP2D7, FUT7, SHBG, HMGB3, DES, DLL4, IL11, HINT1, PLSCR3, SIAH1, PAOX, IL22RA1, DUSP5,
FUT2, AQP3, TXN2, LRPAP1, UBR5, TEK, FGFR3, MCRS1, YBX3, RPP14, CYBRD1, GSTM1, TRIM31, ST13, NEDD4, TRPC1, SOCS2, MYO18B, CPSF3, SAFB, ALDH1L1, MAZ, HOXD3, LIPG, CBR3,
PPP3CB, ONECUT3, MIRLET7B, VDAC1, SP3, ITPR1, S100A7, OSBPL2, HECA, POU2F1, RPN1, CYP2D6, NKX2-8, ZNF703, MAP2K2, DTYMK, MIR100, MYL9, TM4SF1, PDCD5, SMO, MFN1, LGALS9, ARID1A, CYP26A1,
EP300, ISG15, CCK, PIN1, NIN, TBXAS1, HEPACAM, TNIK, STX8, CDH13, CEBPB, TSC22D3, DDX47, DUSP4, FKBP1A, ABCG1, RANBP1, KLK6, GTF2F1, UCK1, SEMA3F
